host-mediated perturbation of viral genome replication
Homo sapiens, Gene Ontology annotations

A process in which a host organism alters or subverts viral genome replication.

Identifier: GO:0044827
Synonyms: modulation by host of viral genome replication; regulation by host of viral genome reproduction
Parent terms: is a host-mediated perturbation of viral process
Child terms with annotated genes: host-mediated activation of viral genome replication (10)
Aspect: biological process
Evidence codes: IMP mutant phenotype

Genes annotated directly (2):
- IFI27 (interferon alpha inducible protein 27): involved in, IMP PMID:27777077
- NUCKS1 (nuclear casein kinase and cyclin dependent kinase substrate 1): involved in, IMP in interaction with taxon 11706 PMID:25116364

Further genes annotated to more specific terms (9):
- EEF1A1 (eukaryotic translation elongation factor 1 alpha 1)
- PIK3C3 (phosphatidylinositol 3-kinase catalytic subunit type 3)
- PPIB (peptidylprolyl isomerase B)
- STOM (stomatin)
- TBC1D20 (TBC1 domain family member 20)
- VAPA (VAMP associated protein A)
- VAPB (VAMP associated protein B and C)
- YTHDC2 (YTH N6-methyladenosine RNA binding protein C2)
- ZFYVE1 (zinc finger FYVE-type containing 1)
